Beta1 adrenergic receptor signaling pathway
Mus musculus, PANTHER Pathway, Enrichment Map gene sets

Identifier: P04377
Note: members projected from human orthologs

Genes (22):
Gnb4, Gng4, Adcy7, Gng7, Prkar2a, Gng10, Gnb1, Adrb1, Prkacb, Prkar2b, Gngt2, Prkaca, Gnb5, Prkx, Gnb2, Gnb3, Adcy2, Gng3, Gng8, Gng2, Gng12, Gnal
